Organism: Arabidopsis thaliana
Source: Gene Ontology annotations
Aspect: molecular function
Evidence codes: IBA biological aspect of ancestor; IDA direct assay; IEA electronic annotation; ISS sequence or structural similarity

Genes annotated directly (5):
- AT1G30660 (nucleic acid binding protein): enables, IBA
- AT1G30680 (toprim domain-containing protein): enables, IDA PMID:23452619; IEA; IBA
- NIH (nuclear DEIH-boxhelicase): enables, IEA; ISS PMID:10471743
- RCK: enables, ISS PMID:15854901
- SRS2 (P-loop containing nucleoside triphosphate hydrolases superfamily protein): enables, IDA PMID:19767619; IEA

Genes annotated directly: enables, IEA; IBA (8):
AT1G20720 AT1G20750 AT1G79890 AT1G79950 AT2G01440 AT3G49830 RIN1 UVH6

Genes annotated directly: enables, IEA (17):
HVT1, KU70, ASG3, PRL, MCM5, XPB1, MCM4, ATCHR12, MCM6, CHR23, PIE1, MCM2, AT5G67630, XPB2, AT2G47680, MCM3, KU80

Further genes annotated to more specific terms (16):
MCM9, RECQSIM, emb2411, AT2G03270, MCM8, AT1G24290, AT5G35970, AT1G27880, RECQ4B, RecQl3, LBA1, RECQ4A, RECQI1, AT5G08110, RECQL2, FANCM

GO term: DNA helicase activity
Unwinding of a DNA helix, driven by ATP hydrolysis.
Identifier: GO:0003678
Synonyms: ATP-dependent DNA helicase activity
Parent terms: is a helicase activity; is a ATP-dependent activity, acting on DNA
Child terms with annotated genes: four-way junction helicase activity (8); single-stranded DNA helicase activity (10); 3'-5' DNA helicase activity (19); 5'-3' DNA helicase activity (7)
